Organism: Homo sapiens
Source: Harmonizome dataset Phosphosite Textmining Biological Term Annotations
Set type: biological term
Association: protein-biological term associations by occurrence of biological term in abstracts of publications describing phosphosite on protein
Measurement: association by text-mining

Genes (88):
- PGR (progesterone receptor)
- AKT1 (AKT serine/threonine kinase 1)
- SRC (SRC proto-oncogene, non-receptor tyrosine kinase)
- NUSAP1 (nucleolar and spindle associated protein 1)
- MYBL2 (MYB proto-oncogene like 2)
- STAT3 (signal transducer and activator of transcription 3)
- NFKBIA (NFKB inhibitor alpha)
- FBXO31 (F-box protein 31)
- USP37 (ubiquitin specific peptidase 37)
- FADD (Fas associated via death domain)
- PTK2 (protein tyrosine kinase 2)
- TFCP2 (transcription factor CP2)
- RB1 (RB transcriptional corepressor 1)
- STK4 (serine/threonine kinase 4)
- PKN1 (protein kinase N1)
- LIMK1 (LIM domain kinase 1)
- CCND1 (cyclin D1)
- PRKCD (protein kinase C delta)
- CHEK2 (checkpoint kinase 2)
- ANKRD17 (ankyrin repeat domain 17)
- NUAK1 (NUAK family kinase 1)
- POLL (DNA polymerase lambda)
- MCM2 (minichromosome maintenance complex component 2)
- LMNB2 (lamin B2)
- CDKN1A (cyclin dependent kinase inhibitor 1A)
- ATM (ATM serine/threonine kinase)
- BRCA1 (BRCA1 DNA repair associated)
- RPS6KB2 (ribosomal protein S6 kinase B2)
- CHEK1 (checkpoint kinase 1)
- MAPK7 (mitogen-activated protein kinase 7)
- CCNE2 (cyclin E2)
- LIMK2 (LIM domain kinase 2)
- ABL1 (ABL proto-oncogene 1, non-receptor tyrosine kinase)
- PSMA7 (proteasome 20S subunit alpha 7)
- LIG1 (DNA ligase 1)
- NPM1 (nucleophosmin 1)
- MAPK1 (mitogen-activated protein kinase 1)
- CDC25A (cell division cycle 25A)
- GSK3B (glycogen synthase kinase 3 beta)
- MOB1B (MOB kinase activator 1B)
- H3C1 (H3 clustered histone 1)
- CHUK (component of inhibitor of nuclear factor kappa B kinase complex)
- FOXM1 (forkhead box M1)
- RAD17 (RAD17 checkpoint clamp loader component)
- AKAP1 (A-kinase anchoring protein 1)
- FBXO4 (F-box protein 4)
- LATS1 (large tumor suppressor kinase 1)
- FBXW5 (F-box and WD repeat domain containing 5)
- ELF4 (E74 like ETS transcription factor 4)
- TP53 (tumor protein p53)
- BCL2 (BCL2 apoptosis regulator)
- E2F4 (E2F transcription factor 4)
- RGCC (regulator of cell cycle)
- MYC (MYC proto-oncogene, bHLH transcription factor)
- NPAT (nuclear protein, coactivator of histone transcription)
- STK3 (serine/threonine kinase 3)
- MCM4 (minichromosome maintenance complex component 4)
- STK38 (serine/threonine kinase 38)
- UHRF1 (ubiquitin like with PHD and ring finger domains 1)
- MAPK3 (mitogen-activated protein kinase 3)
- JUN (Jun proto-oncogene, AP-1 transcription factor subunit)
- KAT7 (lysine acetyltransferase 7)
- LATS2 (large tumor suppressor kinase 2)
- ACACA (acetyl-CoA carboxylase alpha)
- CDK1 (cyclin dependent kinase 1)
- RAD9A (RAD9 checkpoint clamp component A)
- ELAVL1 (ELAV like RNA binding protein 1)
- CEP250 (centrosomal protein 250)
- HELB (DNA helicase B)
- DVL2 (dishevelled segment polarity protein 2)
- CPAP (centrosome assembly and centriole elongation protein)
- IKBKB (inhibitor of nuclear factor kappa B kinase subunit beta)
- PRKAA2 (protein kinase AMP-activated catalytic subunit alpha 2)
- H2AX (H2A.X variant histone)
- CDKN1B (cyclin dependent kinase inhibitor 1B)
- RUNX2 (RUNX family transcription factor 2)
- SKP2 (S-phase kinase associated protein 2)
- CEBPB (CCAAT enhancer binding protein beta)
- CDK2 (cyclin dependent kinase 2)
- STK38L (serine/threonine kinase 38 like)
- YBX1 (Y-box binding protein 1)
- MAP2K1 (mitogen-activated protein kinase kinase 1)
- NBN (nibrin)
- EIF2S1 (eukaryotic translation initiation factor 2 subunit alpha)
- CDC25B (cell division cycle 25B)
- PLK4 (polo like kinase 4)
- RNF7 (ring finger protein 7)
- TOP2A (DNA topoisomerase II alpha)

Gene list: g1/s
